# Activation Of Matrix Metalloproteinases R-HSA-1592389

Organism: Homo sapiens
Source: Enrichr library Reactome 2022
Set type: genes taking part in a curated pathway
Resource: https://reactome.org/download-data

Genes (33):
CMA1 COL18A1 CTRB1 CTRB2 CTSG CTSK CTSV ELANE FURIN KLK2 KLKB1 MMP1 MMP10 MMP11 MMP13 MMP14 MMP15 MMP16 MMP17 MMP2 MMP24 MMP28 MMP3 MMP7 MMP8
MMP9 PLG PRSS2 PRSS58 SPOCK3 TIMP1 TIMP2 TPSAB1
